# allergic contact dermatitis

Organism: Danio rerio
Source: Alliance of Genome Resources disease annotations
Evidence codes: IEA electronic annotation

A contact dermatitis that is an allergic skin reaction to foreign chemical or substances leading to red, itchy, weepy reaction where the skin has come into contact with a substance that the immune system recognizes as foreign.

Associated genes (17):
- ccr11.1 (chemokine (C-C motif) receptor 11.1): implicated via orthology, IEA based on CCR1 (Hsa) | marker via orthology, IEA based on Ccr5 (Rno)
- flt1 (fms related receptor tyrosine kinase 1): marker via orthology, IEA based on FLT1 (Hsa)
- kdr (kinase insert domain receptor (a type III receptor tyrosine kinase)): marker via orthology, IEA based on KDR (Hsa)
- mmp30 (matrix metallopeptidase 30): marker via orthology, IEA based on Mmp3 (Rno)
- mmp9 (matrix metallopeptidase 9): marker via orthology, IEA based on Mmp9 (Rno)
- si:cabz01093077.1 (si:cabz01093077.1): implicated via orthology, IEA based on CCR1 (Hsa)
- si:dkey-78a14.4 (si:dkey-78a14.4): implicated via orthology, IEA based on NAT1 (Hsa), NAT2 (Hsa)
- si:dkey-78a14.5 (si:dkey-78a14.5): implicated via orthology, IEA based on NAT1 (Hsa), NAT2 (Hsa)
- si:rp71-1f1.5 (si:rp71-1f1.5): implicated via orthology, IEA based on NAT1 (Hsa), NAT2 (Hsa)
- tap2a (transporter associated with antigen processing, subunit type a): implicated via orthology, IEA based on TAP2 (Hsa)
- tap2c (transporter associated with antigen processing, subunit type c): implicated via orthology, IEA based on TAP2 (Hsa)
- tap2t (transporter associated with antigen processing, subunit type t, teleost specific): implicated via orthology, IEA based on TAP2 (Hsa)
- tlr4ba (toll-like receptor 4b, duplicate a): implicated via orthology, IEA based on TLR4 (Hsa)
- vegfaa (vascular endothelial growth factor Aa): marker via orthology, IEA based on VEGFA (Hsa), Vegfa (Rno)
- vegfab (vascular endothelial growth factor Ab): marker via orthology, IEA based on VEGFA (Hsa), Vegfa (Rno)
- zgc:101040 (zgc:101040): implicated via orthology, IEA based on NAT1 (Hsa), NAT2 (Hsa)
- zgc:103601 (zgc:103601): implicated via orthology, IEA based on NAT1 (Hsa), NAT2 (Hsa)

Further genes annotated to more specific terms (95):
- adam17a (ADAM metallopeptidase domain 17a)
- adam17b (ADAM metallopeptidase domain 17b)
- apoc1 (apolipoprotein C1)
- apoea (apolipoprotein Ea)
- apoeb (apolipoprotein Eb)
- bdnf (brain derived neurotrophic factor)
- c3a.1 (complement C3a, tandem duplicate 1)
- c3a.2 (complement C3a, tandem duplicate 2)
- c3a.3 (complement C3a, tandem duplicate 3)
- c3a.4 (complement C3a, tandem duplicate 4)
- c3a.6 (complement C3a, tandem duplicate 6)
- c3b.1 (complement C3b, tandem duplicate 1)
- c3b.2 (complement C3b, tandem duplicate 2)
- casp8 (caspase 8, apoptosis-related cysteine peptidase)
- caspa (caspase a)
- ccl20a.3 (C-C motif chemokine ligand 20a, duplicate 3)
- ccl20a.4 (C-C motif chemokine ligand 20a, duplicate 4)
- ccl20b (C-C motif chemokine ligand 20b)
- ccl20l (C-C motif chemokine ligand 20-like)
- ccl27a (C-C motif chemokine ligand 27a)
- ccl27b (C-C motif chemokine ligand 27b)
- ccr2 (C-C motif chemokine receptor 2)
- cd28 (CD28 molecule)
- cd40 (CD40 molecule, TNF receptor superfamily member 5)
- cldn1 (claudin 1)
- cldn23.1 (claudin 23.1)
- cldn23.2 (claudin 23.2)
- cldn23l (claudin 23-like)
- col6a4a (collagen, type VI, alpha 4a)
- dock8 (dedicator of cytokinesis 8)
- f2 (coagulation factor II, thrombin)
- gstm.1 (glutathione S-transferase mu, tandem duplicate 1)
- gstm.2 (glutathione S-transferase mu tandem duplicate 2)
- gstp1.1 (glutathione S-transferase pi 1.1)
- gstp1.2 (glutathione S-transferase pi 1.2)
- gstt1a (glutathione S-transferase theta 1a)
- gstt1b (glutathione S-transferase theta 1b)
- gzm3.2 (granzyme 3, tandem duplicate 2)
- havcr1 (hepatitis A virus cellular receptor 1)
- hbl1 (hexose-binding lectin 1)
- hbl2 (hexose-binding lectin 2)
- hbl4 (hexose-binding lectin 4)
- hnmt (histamine N-methyltransferase)
- ifng1 (interferon gamma 1)
- ifng1r (interferon gamma related)
- il13 (interleukin 13)
- il13ra1 (interleukin 13 receptor subunit alpha 1)
- il13ra2 (interleukin 13 receptor subunit alpha 2)
- il17a/f1 (interleukin 17a/f1)
- il17a/f3 (interleukin 17a/f3)
- il21r.1 (interleukin 21 receptor, tandem duplicate 1)
- il21r.2 (interleukin 21 receptor, tandem duplicate 2)
- il4 (interleukin 4)
- il4r.1 (interleukin 4 receptor, tandem duplicate 1)
- mbl2 (mannose binding lectin 2)
- ms4a17a.11 (membrane-spanning 4-domains, subfamily A, member 17A.11)
- nfkbiaa (nuclear factor of kappa light polypeptide gene enhancer in B-cells inhibitor, alpha a)
- nfkbiab (nuclear factor of kappa light polypeptide gene enhancer in B-cells inhibitor, alpha b)
- nfkbiz (nuclear factor of kappa light polypeptide gene enhancer in B-cells inhibitor, zeta)
- ngfa (nerve growth factor a (beta polypeptide))
- ngfb (nerve growth factor b (beta polypeptide))
- ngfra (nerve growth factor receptor a (TNFR superfamily, member 16))
- ngfrb (nerve growth factor receptor b)
- nod1 (nucleotide-binding oligomerization domain containing 1)
- nots (nothepsin)
- nr1i2 (nuclear receptor subfamily 1, group I, member 2)
- ntrk1 (neurotrophic tyrosine kinase, receptor, type 1)
- pcdh1a (protocadherin 1a)
- pcdh1b (protocadherin 1b)
- phf11 (PHD finger protein 11)
- relb (RELB proto-oncogene, NF-kB subunit)
- sele (selectin E)
- selp (selectin P)
- sharpin (SHANK-associated RH domain interacting protein)
- shoc2 (SHOC2 leucine rich repeat scaffold protein)
- shrprbck1r (sharpin and rbck1 related)
- stat6 (signal transducer and activator of transcription 6, interleukin-4 induced)
- tgfb1a (transforming growth factor, beta 1a)
- tgfb1b (transforming growth factor, beta 1b)
- timd4 (T cell immunoglobulin and mucin domain containing 4)
- tlr2 (toll-like receptor 2)
- tlr7 (toll-like receptor 7)
- tlr8a (toll-like receptor 8a)
- tlr8b (toll-like receptor 8b)
- tmem79a (transmembrane protein 79a)
- tmem79b (transmembrane protein 79b)
- tnfa (tumor necrosis factor a (TNF superfamily, member 2))
- tnfaip6 (tumor necrosis factor, alpha-induced protein 6)
- tnfb (tumor necrosis factor b (TNF superfamily, member 2))
- traf3ip2a (TRAF3 interacting protein 2a)
- traf3ip2b (TRAF3 interacting protein 2b)
- vdra (vitamin D receptor a)
- vdrb (vitamin D receptor b)
- wasla (WASP like actin nucleation promoting factor a)
- waslb (WASP like actin nucleation promoting factor b)

Identifier: DOID:3042
Synonyms: Allergic Contact Dermatitides; allergic eczema; Allergic Eczematous Dermatitides; Allergic Eczematous Dermatitis; atopic eczema
Parent terms: is a contact dermatitis; is a Delayed Hypersensitivity
Child terms with annotated genes: atopic dermatitis (103)
